PMC10965438__F7
Homo sapiens, Harmonizome dataset PFOCR Pathway Figure Associations 2024

Nanomaterials modulating TAMs polarization for the treatment of HCC via the NFKB signaling pathway (Pathway Figure Optical Character Recognition, )

Study: PMC10965438
Link: https://pfocr.wikipathways.org/figures/PMC10965438__F7.html
Set type: pathway
Association: protein-pathway associations extracted from figures in published literature
Measurement: association by literature curation

Genes (10):
CD86, AKT2, STAT6, CD80, CGAS, TLR7, AKT1, TLR5, NPS, STAT1
